Organism: Mus musculus
Source: Enrichr library miRTarBase 2017
Set type: experimentally supported targets of a microRNA
Resource: http://mirtarbase.mbc.nctu.edu.tw/

Genes (402):
Cdc7, Dip2a, Ift88, Pcdhac1, Pcf11, Zic2, Mycbp, Pappa, Slc17a7, Nrip1, Etnk1, Map1a, Itgb8, Dcbld2, Entr1, Bmpr2, Golm2, Klf10, Slc7a2, Aldh6a1, Tmem230, Retreg3, Tor1aip2, Myo10, Trim2,
M6pr, Camta1, Ppp2r2c, Tbc1d12, Klhl2, Osr1, Selenop, Kif5c, Rnf213, Tfe3, Insm1, Dio2, Ap3d1, Mcl1, Amot, Sh3d19, Ildr2, Smad5, Brwd1, Dync1li2, Ezh1, Nsg2, Tbc1d8b, Eloa, Kdm2a,
Rdx, Mga, Brms1l, Lmbrd1, Rnf103, Bmp2k, Fcho2, Ttc9, C2cd4c, Zfhx3, Cyth1, Nsd3, Limch1, Ppp1r3b, Lsamp, Tspan9, Ncam1, Ajuba, Nt5dc3, Tomm34, Kbtbd8, Pik3r4, Zmat3, Rgma, Ubtf,
Tceal1, Kras, Zfp367, Sema3c, Dnmt3a, Ythdf3, Stat3, Trip12, Zfand4, Scn1a, Akt3, Igsf3, Pten, Cav1, Xrn1, Scn3b, Elovl6, Cpeb4, Crebrf, Necab1, Ptpn11, Itm2c, Kpnb1, Slc1a4, Tmem64,
Slc44a5, Pim3, Ptprg, Trp53inp1, Igfbp7, C6ORF120, Scp2, Zfp652, Mapre3, Ankrd29, Alkbh5, Rab30, C5ORF22, Arhgef9, Mindy2, Morf4l1, Ppp6c, Timp1, Napb, Rab12, B4galnt1, N4bp2l2, Cntn1, Papolg, Xpc,
Tnks, Tex2, Gxylt1, Ryr2, Tbx3, Shh, Il10rb, Ankhd1, Ptprj, Ski, Bcl2l11, Cd164, Rnf220, Acap2, Pabpc5, Ccser2, Atf2, Ptp4a2, Lrrn3, Nfe2l2, Hbp1, Aspscr1, Skil, Rasal1, Nudcd3,
Cnot6l, Map4, Dcph1, Epb41l5, Cpeb3, Fbxo9, Serpinb9, Srcin1, Nipa2, Ralgds, St8sia3, Gtf2h2, Wfs1, Gpm6b, Aplp2, Phlpp1, Slc10a7, Slc35f3, D630045J12Rik, Rora, Syt1, Sh3bgrl, Ogfod1, Frmpd4, Zhx3,
Rassf4, Fam120c, Gas7, Nedd4l, St6galnac5, Mrc1, Pbrm1, Chl1, Ankrd9, Draxin, Lrrc55, Gng4, Tmx4, Slc36a1, Msantd4, Cend1, Klf9, Fam227a, Kif21a, Tgfa, Gramd1a, Ppp1r21, Mgll, Spag9, Cyrib,
Dpysl2, Tmed8, Pfn2, En2, Atxn3, Rev3l, Rap1gds1, Serinc1, Dgkd, Klhl42, Rapgefl1, Fn1, Rab11fip4, Rogdi, Pank1, ZNF597, Wdr82, Cyld, Sez6l, Tnfrsf21, Syt11, Grb10, Marchf8, Plpp3, Rb1,
Map2, Otud4, Mapk14, Sobp, Tnrc6b, Eef2k, Abca1, ZNF317, Fchsd2, Rbl2, Map4k2, Prune2, Gpatch8, Zfp217, Kdelr2, Zeb2, Ago4, Tmod2, Erbb4, Rundc3b, C3ORF70, Scn2a, C11ORF54, Timp2, Cxcl12,
Neurl1b, Adam10, Reep1, Yipf6, Derl2, Nbea, Ubr3, Ugcg, Cdc42se2, Map7d2, Sqstm1, Zdhhc16, Lrrc3, Nfia, Eps15, Hid1, Adcyap1r1, Lrp11, Fam91a1, C1qa, Gabrb3, Zfp704, Ulk1, Acvr1b, Aifm1,
Entpd7, Rsf1, Klhl20, Shtn1, Camk2n1, Ppp3r1, Polk, Slc24a2, Oprl1, Extl2, Mctp2, Aff4, Rcan3, Adam19, Tmcc1, Rasa1, Nudt18, Dnm1l, Usp3, Shox2, Sall3, Pcdh10, Znfx1, Mef2c, Stxbp5,
Heg1, B3galt2, Ficd, Mlxip, Cfap69, Cdh2, Btg2, Lrch1, Capn2, ZNF565, RGPD1, Cacna2d1, Smim20, Ccdc88a, Cbx2, Sox8, Ep300, Celf2, Celsr2, Pgrmc2, Rabgap1l, Gabbr2, App, Fbxo21, Tcf7l2,
Map3k5, Ubxn2a, Fat2, Id1, Kif5a, Hsd17b10, Megf9, Zbtb41, Piwil2, Flnb, Med17, Marchf9, Vegfa, Eml1, Lpp, Larp1, Adam17, Wnk1, Cd28, Lcorl, Zfp62, Lnpk, Polr3k, Ttc14, Fgf10,
Scara5, Rasgef1a, Spast, Cadm2, Fgfr1op2, Ppig, Nf1, Bmp4, Dhcr24, Qser1, Neurod1, Tenm4, Zfpm2, Gabra1, Cds1, Dpysl5, Scn8a, Smoc2, Robo2, Egln1, Mylip, Arap2, Yy1, Gpr63, Extl3,
Nr1d2, Taok1, Socs6, Plagl2, Col4a2, Snrpb2, Pum1, Mcm7, Dhx36, Plxna2, Cpe, Pdp2, Nefh, Islr2, Slc7a14, Epha7, Luc7l3, Marchf6, Fam117b, Rab33b, Wdr37, Nptx1, Ankrd17, Taok2, Npat,
Dmd, Hdac8

Set: mmu-miR-17-5p
